GO term: heart development
Species: Caenorhabditis elegans
Database: Gene Ontology annotations
Description: The process whose specific outcome is the progression of the heart over time, from its formation to the mature structure. The heart is a hollow, muscular organ, which, by contracting rhythmically, keeps up the circulation of the blood.
Identifier: GO:0007507
Parent terms: is a animal organ development; part of circulatory system development
Aspect: biological process
Evidence codes: IBA biological aspect of ancestor

Genes annotated directly (1):
- mab-9 (T-box protein 12): involved in, IBA
